Organism: Homo sapiens
Source: Harmonizome dataset GeneSigDB Published Gene Signatures
Set type: PubMedID
Association: gene-PubMedID associations by PubMedID of publication reporting gene signature
Measurement: association by data aggregation

Genes (97):
ABHD5 ACOT4 AIFM2 AKIRIN2 ANP32E ANXA2 ARSA ATP8B3 ATXN7L1 BAMBI C3AR1 CAST CCDC126 CDC42SE1 CFB CHD7 COL9A2 CPD CPEB2 CT45A6 CYSTM1 DLX2 ECHDC2 ELL2 FAM120AOS
FBXO25 FBXO28 FBXO31 FCHSD1 FRMD3 GAS2L3 H2AC19 H2BC10 H2BC12 H2BC17 H2BC4 H2BC6 H2BC9 H4C15 HAPSTR1 HDAC4 HIPK2 HNRNPLL HOMER1 HOMER3 HOXB5 HOXB6 HOXB7 HOXB8 HOXB9
IRF2BP2 IRX5 LAMP2 LONRF3 LRP10 MEX3D MGAM MIR3187 MT1X MTARC1 NKX3-1 NPEPL1 NUDT14 OSTM1 PDLIM7 PER2 PHF21A PHKA2 PLAUR PTK6 RFX2 RRP12 RTL8A RTL8C SACK1H
SAGE1 SAR1A SEC23B SEPTIN8 SERINC2 SGMS2 SIK3 SLC22A15 SLC26A6 SLC45A4 SLPI SRGN SUCLG2 TANC2 TCN2 TMEM14A TOM1 TUBB4A TUBB6 UGGT2 VPS53 ZNF318

Gene list: 18378853-TableS2
Study: PMID:18378853
Link: http://genesigdb.org/genesigdb/signaturedetail.jsp?signatureId=18378853-TableS2
